Organism: Canis lupus familiaris
Source: Gene Ontology annotations
Aspect: biological process
Evidence codes: IEA electronic annotation

Genes annotated directly (1):
- LGR4 (leucine rich repeat containing G protein-coupled receptor 4): involved in, IEA

Further genes annotated to more specific terms (7):
- AQP1 (aquaporin 1)
- PDGFB (platelet derived growth factor subunit B)
- PDGFRB (platelet derived growth factor receptor beta)
- OSR1 (odd-skipped related transcription factor 1)
- PDGFRA (platelet derived growth factor receptor alpha)
- CD34 (CD34 molecule)
- TCF21 (transcription factor 21)

GO term: metanephric glomerulus development
The progression of the metanephric glomerulus over time from its initial formation until its mature state. The metanephric glomerulus is a capillary tuft which forms a close network with the visceral epithelium (podocytes) and the mesangium to form the filtration barrier and is surrounded by Bowman's capsule in nephrons of the mature vertebrate kidney, or metanephros.
Identifier: GO:0072224
Synonyms: metanephric glomerular development
Parent terms: is a glomerulus development; part of metanephric nephron development
Child terms with annotated genes: metanephric glomerulus vasculature development (7); metanephric glomerulus morphogenesis (3)
